# Chlorpyrifos-methyl

Organism: Homo sapiens
Source: DSigDB
Evidence: PubChem bioassay activity

Targets (4):
- KAT2A (lysine acetyltransferase 2A): Potency 19.9526 uM
- NFE2L2 (NFE2 like bZIP transcription factor 2): Potency 27.306 uM
- PPARG (peroxisome proliferator activated receptor gamma)
- VDR (vitamin D receptor): Potency 4.4668 uM
